Organism: Mus musculus
Source: Rat Genome Database disease ontology annotations
Evidence codes: IAGP association of genotype and phenotype; ISO sequence orthology

Genes annotated directly (18):
- Btbd9 (BTB domain containing 9): IAGP from MouseDO; ISO from CTD PMID:17637780
- Cnp (2',3'-cyclic nucleotide 3' phosphodiesterase): ISO PMID:21570342
- Cyp27a1 (cytochrome P450, family 27, subfamily a, polypeptide 1): ISO from ClinVar PMID:17697869
- Drd3 (dopamine receptor D3): IAGP from MouseDO
- Gabrr3 (gamma-aminobutyric acid type A receptor subunit rho 3): ISO from ClinVar
- Gjb4 (gap junction protein, beta 4): ISO from ClinVar PMID:25741868
- Hnf1a (HNF1 homeobox A): ISO from ClinVar PMID:25741868
- Kcnq3 (potassium voltage-gated channel, subfamily Q, member 3): ISO from ClinVar PMID:28492532
- Ldlr (low density lipoprotein receptor): ISO from ClinVar PMID:25741868
- Meis1 (Meis homeobox 1): IAGP from MouseDO; ISO from CTD PMID:17637780
- Polr3a (polymerase (RNA) III (DNA directed) polypeptide A): ISO from ClinVar PMID:21855841
- Pomc (pro-opiomelanocortin-alpha): ISO from CTD PMID:18464280
- Ptprd (protein tyrosine phosphatase receptor type D): ISO from CTD PMID:18660810; ISO PMID:36053904 | treatment, ISO PMID:37633178
- Scn10a (sodium channel, voltage-gated, type X, alpha): ISO from ClinVar PMID:25741868
- Slc11a2 (solute carrier family 11 (proton-coupled divalent metal ion transporters), member 2): ISO PMID:21710629
- Tgfb2 (transforming growth factor, beta 2): ISO from ClinVar PMID:25046559
- Trf (transferrin): ISO from CTD PMID:16930377; ISO PMID:23369046
- Zbtb18 (zinc finger and BTB domain containing 18): ISO from ClinVar

Disease: restless legs syndrome
A central nervous system disease characterized by throbbing, pulling creeping or other unpleasant sensations in the legs and the irresistible urge to move them.
Identifier: DOID:0050425
Synonyms: Ekbom syndrome; hereditary acromelalgia; PERIODIC LIMB MOVEMENTS IN SLEEP; Restless Legs; Restless Leg Syndrome; WED
Parent terms: is a syndrome; is a Intrinsic Sleep Disorders; is a Parasomnias
